embryonic/larval wrapping glial cell
Drosophila melanogaster, Alliance of Genome Resources curated wild-type expression

Glial cell that wraps individual axons within nerves of the embryonic/larval peripheral nervous system (Stork et al., 2008; Freeman et al., 2015; Kottmeier et al., 2020). It is found below the layers formed by perineurial and subperineurial glial cells around the nerves (Stork et al., 2008; Freeman, 2015; Kottmeier et al., 2020). These cells form long thin processes that collectively ensheath almost every peripheral axon in the late third instar larva (Stork et al., 2008). They are required for normal speed and precision of information transfer in the peripheral nervous system (Kottmeier et al., 2020).

Identifier: FBbt:00110171
Synonyms: embryonic/larval wrapping glia
Parent terms: is a embryonic/larval lateral glial cell; is a wrapping glial cell; is a larval PNS glial cell
Child terms with annotated genes: embryonic/larval wrapping glial cell of the eye disc (8)

Genes expressed here (7):
- ct (cut): (third instar larval stage, immunohistochemistry) PMID:30002129
- egr (eiger): (third instar larval stage, immunohistochemistry) PMID:22153373; (third instar larval stage, in situ reporter) PMID:22153373
- Gli (Gliotactin): (larval stage, in situ reporter) PMID:22351615
- nrv2 (nervana 2): (third instar larval stage, in situ reporter) PMID:30158546; (third instar larval stage, in situ reporter) PMID:29138279; 1 more
- Ntan1 (N-terminal amidohydrolase 1): (third instar larval stage, in situ reporter) PMID:25065772; (larval stage, in situ reporter) PMID:22351615; 1 more
- sdk (sidekick): (third instar larval stage, immunohistochemistry) PMID:29361567
- stai (stathmin): (third instar larval stage, immunohistochemistry) PMID:22016536

Further genes annotated to more specific terms (7):
stj ptc Pura sty htl bdl rau
